Gene set: PRE10
Species: Saccharomyces cerevisiae
Database: YeastEnrichr library PPI Hubs BioGRID 2018
Set type: interaction partners of the named gene

Genes (73):
UMP1, RPN8, HSM3, TOM1, SCL1, GNA1, HHT2, MOT2, DHH1, ESS1, PSE1, RPN3, RPN2, RPN12, SSB2, KSP1, ECM29, COQ9, HAP1, PRE2, PUF3, POC4, SBP1, ZDS2, CSE4,
PRE7, RVS167, RPN11, GDH3, TIF4631, SEC27, EST1, PUP3, VAM6, FUS3, YPL150W, PRE6, HHF2, YPT7, SET2, RPT5, PUP2, PRE3, PRE8, PPH22, RSP5, PRE10, HHF1, BFR1, DBF2,
MMS22, PRE5, YCK2, PRE4, PRE9, HHT1, RIM13, BLM10, CMR1, RVB1, RCK1, RPT1, RPN6, RPN5, NAB2, PHO85, RPN1, SUI1, PUF2, PRE1, CKS1, ESA1, PUP1
